Organism: Homo sapiens
Source: Harmonizome dataset GO Cellular Component Annotations
Set type: cellular component
Association: gene-cellular component associations from curated gene annotations
Measurement: association by literature curation

Genes (15):
BRMS1, BRMS1L, CSNK2A1, HDAC1, HDAC2, HEY2, ING2, MORF4L1, NCOR1, PHF12, RBBP4, SIN3A, SIN3B, SINHCAF, SUDS3

Gene set: sin3-type complex
Any of a number of evolutionarily conserved histone deacetylase complexes (HDACs) containing a core consisting of a paired amphipathic helix motif protein (e.g. Sin3p in S. cerevisiae, Pst1 in S. pombe or Sin3A in mammals) at least one class I histone deacetylase (e.g. Rpd3p in S. cerevisiae, Clr6 in S. pombe, or HDAC1 and HDAC2 in mammals), and at least one WD40 repeat protein (e.g. Ume1p in S. cerevisiae, Prw1 in S. pombe, or RbAp46 and RbAp48 in mammals). These complexes also contain a variable number of other proteins that direct histone binding, DNA binding, or add other functionality to the complex. (Gene Ontology, GO_0070822)
Link: http://amigo.geneontology.org/amigo/term/GO:0070822
